# astrocyte projection

Organism: Mus musculus
Source: Gene Ontology annotations
Aspect: cellular component
Evidence codes: IDA direct assay; IEA electronic annotation; ISO sequence orthology

A prolongation or process extending from the soma of an astrocyte and wrapping around neurons.

Genes annotated directly (9):
- Atp1b2 (ATPase, Na+/K+ transporting, beta 2 polypeptide): located in, IDA (part of Bergmann glial cell; part of cerebellar cortex) PMID:2438288; IDA (part of astrocyte; part of brain) PMID:28373281; IEA; ISO
- Gfap (glial fibrillary acidic protein): located in, IDA PMID:19646951; IDA PMID:20826656; IDA PMID:23447615; IDA PMID:23861879; 3 more
- Kcnj10 (potassium inwardly-rectifying channel, subfamily J, member 10): located in, IDA (part of brain gray matter; part of astrocyte) PMID:25716834; ISO
- Kcnk2 (potassium channel, subfamily K, member 2): located in, IDA PMID:23021213; ISO
- Pink1 (PTEN induced putative kinase 1): located in, IEA; ISO
- Slc12a2 (solute carrier family 12, member 2): located in, IDA (part of astrocyte of the cerebral cortex; part of cerebral cortex) PMID:11940530
- Slc1a2 (solute carrier family 1 (glial high affinity glutamate transporter), member 2): located in, IDA (part of brain gray matter; part of astrocyte) PMID:25716834; ISO
- Slc7a11 (solute carrier family 7 (cationic amino acid transporter, y+ system), member 11): located in, IDA PMID:16399997
- Syt4 (synaptotagmin IV): located in, IDA PMID:15197251; ISO; IEA

Genes annotated directly: located in, ISO; IEA (4):
Dmd, Grm2, Grm3, Mt3

Genes annotated directly: located in, ISO (5):
- App (amyloid beta precursor protein)
- Ezr (ezrin)
- Gjb2 (gap junction protein, beta 2)
- Grm5 (glutamate receptor, metabotropic 5)
- Tslp (thymic stromal lymphopoietin)

Further genes annotated to more specific terms (9):
Mlc1, Hepacam, Eif2s1, Adcy10, Clcn2, Aqp4, Slc2a13, Adgrg1, Slc17a8

Identifier: GO:0097449
Synonyms: astrocyte process
Parent terms: is a glial cell projection
Child terms with annotated genes: astrocyte end-foot (12)
